Phenotype: Seizure (part 2 of 7)
Species: Homo sapiens
Database: Human Phenotype Ontology gene annotations
Description: A seizure is an intermittent abnormality of nervous system physiology characterized by a transient occurrence of signs and/or symptoms due to abnormal excessive or synchronous neuronal activity in the brain.
Identifier: HP:0001250
Synonyms: Epileptic seizure; Seizures
Parent terms: is a Abnormal nervous system physiology
Child terms with annotated genes: Bilateral tonic-clonic seizure (437); Status epilepticus (230); Generalized-onset seizure (403); Focal-onset seizure (389); Symptomatic seizures (40); Dialeptic seizure (277); Reflex seizure (26); Motor seizure (502); Nocturnal seizures (22); Neonatal seizure (12); Infection-related seizure (172); Non-motor seizure (221)

Genes with this phenotype in their diseases, continued:
- CEP19: Bardet-Biedl syndrome (ORPHA:110, occasional)
- CEP290: Leber congenital amaurosis 10 (OMIM:611755, 2/4); Leber congenital amaurosis (ORPHA:65, frequent); Joubert syndrome with oculorenal defect (ORPHA:2318, occasional); 1 more
- CEP41 (centrosomal protein 41): Joubert syndrome with ocular anomaly (ORPHA:220493, occasional); Isolated Joubert syndrome (ORPHA:475, occasional)
- CEP57: Mosaic variegated aneuploidy syndrome (ORPHA:1052, occasional)
- CFAP418 (cilia and flagella associated protein 418): Bardet-Biedl syndrome (ORPHA:110, occasional)
- CFH (complement factor H): hemolytic uremic syndrome, atypical, susceptibility to, 1 (OMIM:235400)
- CFHR1: hemolytic uremic syndrome, atypical, susceptibility to, 1 (OMIM:235400)
- CFHR3: hemolytic uremic syndrome, atypical, susceptibility to, 1 (OMIM:235400)
- CHD1: Intellectual disability-autism-speech apraxia-craniofacial dysmorphism syndrome (ORPHA:529965, occasional); Pilarowski-Bjornsson syndrome (OMIM:617682, 2/5)
- CHD5: parenti-mignot neurodevelopmental syndrome (OMIM:619873, 10/16)
- CHD7: Kallmann syndrome (ORPHA:478, occasional)
- CHD8: 14q11.2 microduplication syndrome (ORPHA:261229, occasional); intellectual developmental disorder with autism and macrocephaly (OMIM:615032, 7/17)
- CHEK2: Familial colorectal cancer Type X (ORPHA:440437, frequent)
- CHKB: megaconial type congenital muscular dystrophy (OMIM:602541, 3/15)
- CHN1: Duane retraction syndrome (ORPHA:233, occasional)
- CHRNA4: autosomal dominant nocturnal frontal lobe epilepsy 1 (OMIM:600513)
- CHRNA7: 15q13.3 microdeletion syndrome (ORPHA:199318, occasional); chromosome 15q13.3 microdeletion syndrome (OMIM:612001, 2/18)
- CHRNB2: autosomal dominant nocturnal frontal lobe epilepsy 3 (OMIM:605375)
- CISD2: Wolfram syndrome (ORPHA:3463, frequent)
- CKAP2L: Filippi syndrome (ORPHA:3255, occasional); Filippi syndrome (OMIM:272440)
- CLCF1: Crisponi syndrome (ORPHA:1545, occasional)
- CLCN4: intellectual disability, X-linked 49 (OMIM:300114); CLCN4-related X-linked intellectual disability syndrome (ORPHA:485350, frequent)
- CLDN16: renal hypomagnesemia 3 (OMIM:248250)
- CLEC7A: Chronic mucocutaneous candidiasis (ORPHA:1334, occasional)
- CLIC2: X-linked intellectual disability-cardiomegaly-congestive heart failure syndrome (ORPHA:324410, frequent)
- CLN3: neuronal ceroid lipofuscinosis 3 (OMIM:204200)
- CLN5: neuronal ceroid lipofuscinosis 5 (OMIM:256731, 2/2)
- CLN6 (CLN6 transmembrane ER protein): ceroid lipofuscinosis, neuronal, 6A (OMIM:601780)
- CLN8: neuronal ceroid lipofuscinosis 8 (OMIM:600143, 6/6); Northern epilepsy (ORPHA:1947, very frequent)
- CLP1: pontocerebellar hypoplasia type 10 (OMIM:615803, 1/2); Pontocerebellar hypoplasia type 10 (ORPHA:411493, frequent)
- CLPB: 3-methylglutaconic aciduria-neonatal cataract-neurologic involvement-congenital neutropenia syndrome (ORPHA:445038, occasional); neutropenia, severe congenital, 9, autosomal dominant (OMIM:619813, 2/10); 3-methylglutaconic aciduria, type VIIB (OMIM:616271, 6/19)
- CLPP: Perrault syndrome 3 (OMIM:614129, 3/10)
- CLTC: intellectual developmental disorder, autosomal dominant 56 (OMIM:617854, 5/23); Non-specific early-onset epileptic encephalopathy (ORPHA:442835, frequent)
- CLTRN: Hartnup disease (ORPHA:2116, occasional)
- CMPK2: Bilateral striopallidodentate calcinosis (ORPHA:1980, frequent)
- CNKSR2: Non-specific early-onset epileptic encephalopathy (ORPHA:442835, frequent); intellectual developmental disorder, X-linked, syndromic, Houge type (OMIM:301008, 5/6)
- CNNM2: hypomagnesemia, seizures, and impaired intellectual development 1 (OMIM:616418, 5/6)
- CNTNAP1: congenital hypomyelinating neuropathy 3 (OMIM:618186, very rare)
- CNTNAP2: CNTNAP2-related developmental and epileptic encephalopathy (ORPHA:163681, very frequent); cortical dysplasia-focal epilepsy syndrome (OMIM:610042, 16/18)
- COA8: mitochondrial complex IV deficiency, nuclear type 17 (OMIM:619061, 2/6); Non-progressive predominantly posterior cavitating leukoencephalopathy with peripheral neuropathy (ORPHA:436271, frequent)
- COG3: congenital disorder of glycosylation, type IIbb (OMIM:620546, 2/2)
- COG4: COG4-congenital disorder of glycosylation (OMIM:613489, occasional)
- COG5: COG5-CDG (ORPHA:263487, occasional)
- COG6: COG6-congenital disorder of glycosylation (OMIM:614576, 2/6)
- COG7: COG7-congenital disorder of glycosylation (OMIM:608779, 4/5); COG7-CDG (ORPHA:79333, frequent)
- COG8: COG8-CDG (ORPHA:95428, frequent); COG8-congenital disorder of glycosylation (OMIM:611182, 1/2)
- COL18A1: Knobloch syndrome (ORPHA:1571, occasional); Knobloch syndrome 1 (OMIM:267750, 1/12)
- COL1A2: Cardiac-valvular Ehlers-Danlos syndrome (ORPHA:230851, occasional)
- COL3A1: polymicrogyria with or without vascular-type Ehlers-Danlos syndrome (OMIM:618343, very rare); Familial cerebral saccular aneurysm (ORPHA:231160, frequent)
- COL4A1: brain small vessel disease 1 with or without ocular anomalies (OMIM:175780, 1/10); Walker-Warburg syndrome (ORPHA:899, occasional)
- COLGALT1: brain small vessel disease 3 (OMIM:618360, 1/2)
- COMT: 22q11.2 deletion syndrome (ORPHA:567, occasional)
- COPB2: osteoporosis, childhood- or juvenile-onset, with developmental delay (OMIM:619884, 2/6)
- COQ2: coenzyme Q10 deficiency, primary, 1 (OMIM:607426)
- COQ4: Spastic Ataxia 10, Autosomal Recessive (OMIM:620666, 1/1); neonatal encephalomyopathy-cardiomyopathy-respiratory distress syndrome (OMIM:616276, 10/13)
- COQ6: familial steroid-resistant nephrotic syndrome with sensorineural deafness (OMIM:614650, 2/12); Full schwannomatosis (ORPHA:93921, very rare)
- COQ8A: autosomal recessive ataxia due to ubiquinone deficiency (OMIM:612016, 2/2); Autosomal recessive ataxia due to ubiquinone deficiency (ORPHA:139485, occasional)
- COQ9 (coenzyme Q9): encephalopathy-hypertrophic cardiomyopathy-renal tubular disease syndrome (OMIM:614654, 1/1)
- COX10: mitochondrial complex IV deficiency, nuclear type 1 (OMIM:220110)
- COX15: mitochondrial complex IV deficiency, nuclear type 1 (OMIM:220110)
- COX6B1: mitochondrial complex IV deficiency, nuclear type 1 (OMIM:220110)
- COX7B: Microphthalmia with linear skin defects syndrome (ORPHA:2556, occasional); linear skin defects with multiple congenital anomalies 1 (OMIM:309801)
- CPAP: microcephaly 6, primary, autosomal recessive (OMIM:608393, 2/2)
- CPLANE1: Orofaciodigital syndrome type 6 (ORPHA:2754, occasional); Isolated Joubert syndrome (ORPHA:475, occasional)
- CPLX1: Wolf-Hirschhorn syndrome (OMIM:194190, frequent); Myoclonic epilepsy of infancy (ORPHA:86909, very frequent); Wolf-Hirschhorn syndrome (ORPHA:280, very frequent); 1 more
- CPOX: Hereditary coproporphyria (ORPHA:79273, occasional)
- CPS1: carbamoyl phosphate synthetase I deficiency disease (OMIM:237300); Carbamoyl-phosphate synthetase 1 deficiency (ORPHA:147, very frequent)
- CPSF3: neurodevelopmental disorder with microcephaly, hypotonia, nystagmus, and seizures (OMIM:619876, 7/8)
- CPT1A: carnitine palmitoyl transferase 1A deficiency (OMIM:255120); Carnitine palmitoyl transferase 1A deficiency (ORPHA:156, very frequent)
- CPT1C: Autosomal dominant spastic paraplegia type 73 (ORPHA:444099)
- CPT2: Carnitine palmitoyl transferase II deficiency, severe infantile form (ORPHA:228305, occasional); Carnitine palmitoyl transferase II deficiency, neonatal form (ORPHA:228308, frequent); Carnitine Palmitoyltransferase II Deficiency, Infantile (OMIM:600649); 2 more
- CR2: Systemic lupus erythematosus (ORPHA:536, occasional)
- CRADD: intellectual developmental disorder, autosomal recessive 34, with variant lissencephaly (OMIM:614499, occasional)
- CRB1: Leber congenital amaurosis (ORPHA:65, frequent)
- CRB2: ventriculomegaly-cystic kidney disease (OMIM:219730, 1/1)
- CRBN: intellectual developmental disorder, autosomal recessive 2 (OMIM:607417, 4/5)
- CREBBP: Menke-Hennekam syndrome 1 (OMIM:618332, 5/24); Rubinstein-Taybi syndrome due to 16p13.3 microdeletion (ORPHA:353281, occasional); Rubinstein-Taybi syndrome due to CREBBP mutations (ORPHA:353277, very rare); 1 more
- CRIPTO: Semilobar holoprosencephaly (ORPHA:220386, frequent); Microform holoprosencephaly (ORPHA:280200, occasional); Midline interhemispheric variant of holoprosencephaly (ORPHA:93926, frequent); 2 more
- CRKL (CRK like proto-oncogene, adaptor protein): Distal 22q11.2 microdeletion syndrome (ORPHA:261330, occasional)
- CRLF1: Cold-induced sweating syndrome 1 (OMIM:272430, occasional); Crisponi syndrome (ORPHA:1545, occasional)
- CRLS1: combined oxidative phosphorylation deficiency 57 (OMIM:620167, 1/4)
- CRNKL1: progressive microcephaly with simplified gyral pattern and cerebellar hypoplasia (OMIM:621436, 4/4)
- CRPPA: Muscle-eye-brain disease (ORPHA:588, frequent); Walker-Warburg syndrome (ORPHA:899, occasional)
- CRX: Leber congenital amaurosis (ORPHA:65, frequent)
- CSF1R: leukoencephalopathy, diffuse hereditary, with spheroids 1 (OMIM:221820, 3/3); brain abnormalities, neurodegeneration, and dysosteosclerosis (OMIM:618476)
- CSPP1: Joubert syndrome 21 (OMIM:615636, 1/18); Isolated Joubert syndrome (ORPHA:475, occasional)
- CST3: autosomal dominant adult-onset leukodystrophy without amyloid angiopathy (OMIM:621214, 1/11)
- CTBP1: Wolf-Hirschhorn syndrome (OMIM:194190, frequent); Wolf-Hirschhorn syndrome (ORPHA:280, very frequent)
- CTC1: cerebroretinal microangiopathy with calcifications and cysts 1 (OMIM:612199)
- CTH: Cystathioninuria (ORPHA:212, frequent)
- CTLA4: Systemic lupus erythematosus (ORPHA:536, occasional); Granulomatosis with polyangiitis (ORPHA:900, occasional)
- CTNNA2: cortical dysplasia, complex, with other brain malformations 9 (OMIM:618174, 7/7)
- CTNNB1: Craniopharyngioma (ORPHA:54595, very rare); Intellectual disability-eye abnormalities-microcephaly-peripheral spasticity syndrome (ORPHA:404473, very rare)
- CTNS: Juvenile nephropathic cystinosis (ORPHA:411634, very rare)
- CTSA: Galactosialidosis (ORPHA:351, very frequent); galactosialidosis (OMIM:256540)
- CTSD: neuronal ceroid lipofuscinosis 10 (OMIM:610127, 3/4)
- CTSF: neuronal ceroid lipofuscinosis 13 (OMIM:615362)
- CTU2 (cytosolic thiouridylase subunit 2): microcephaly, facial dysmorphism, renal agenesis, and ambiguous genitalia syndrome (OMIM:618142)
- CUL3: neurodevelopmental disorder with or without autism or seizures (OMIM:619239, 2/3)
- CUL4B: X-linked intellectual disability, Cabezas type (ORPHA:85293, occasional); intellectual developmental disorder, X-linked, syndromic, Cabezas type (OMIM:300354, 8/11)
- CXCR4: WHIM syndrome (ORPHA:51636, very rare)
- CYB5A: Autosomal recessive methemoglobinemia (ORPHA:621, very rare)
- CYB5R3: Autosomal recessive methemoglobinemia (ORPHA:621, very rare)
- CYFIP2: Non-specific early-onset epileptic encephalopathy (ORPHA:442835, frequent); developmental and epileptic encephalopathy, 65 (OMIM:618008, 4/4)
- CYP27A1: cerebrotendinous xanthomatosis (OMIM:213700); Cerebrotendinous xanthomatosis (ORPHA:909, frequent)
- D2HGDH: D-2-hydroxyglutaric aciduria (ORPHA:79315, frequent); D-2-hydroxyglutaric aciduria 1 (OMIM:600721)
- DAG1: Walker-Warburg syndrome (ORPHA:899, occasional)
- DALRD3: Non-specific early-onset epileptic encephalopathy (ORPHA:442835, frequent)
- DARS1: hypomyelination with brain stem and spinal cord involvement and leg spasticity (OMIM:615281, 2/10)
- DARS2: Leukoencephalopathy with brain stem and spinal cord involvement-high lactate syndrome (ORPHA:137898, very rare)
- DBH: orthostatic hypotension 1 (OMIM:223360, 2/6)
- DBR1: xerosis and growth failure with immune and pulmonary dysfunction syndrome (OMIM:620510, 2/4)
- DCC: Horizontal gaze palsy with progressive scoliosis (ORPHA:2744, occasional); gaze palsy, familial horizontal, with progressive scoliosis, 2 (OMIM:617542, 1/4); Kallmann syndrome (ORPHA:478, occasional)
- DCLRE1C: Omenn syndrome (OMIM:603554, 1/1)
- DCPS: Al-Raqad syndrome (OMIM:616459, 1/3)
- DCX: lissencephaly type 1 due to doublecortin gene mutation (OMIM:300067); Lissencephaly type 1 due to doublecortin gene mutation (ORPHA:2148, very frequent)
- DDB2: Xeroderma pigmentosum (ORPHA:910, occasional)
- DDC: Aromatic L-amino acid decarboxylase deficiency (ORPHA:35708, frequent)
- DDOST: DDOST-CDG (ORPHA:300536, very frequent)
- DDX3X: Toriello-Carey syndrome (ORPHA:3338, occasional); intellectual disability, X-linked 102 (OMIM:300958, 6/38); X-linked intellectual disability-hypotonia-movement disorder syndrome (ORPHA:457260, occasional)
- DEAF1: Intellectual disability-epilepsy-extrapyramidal syndrome (ORPHA:468620, occasional)
- DEGS1: leukodystrophy, hypomyelinating, 18 (OMIM:618404, 12/19)
- DEPDC5: Non-specific early-onset epileptic encephalopathy (ORPHA:442835, frequent); epilepsy, familial focal, with variable foci 1 (OMIM:604364)
- DGUOK: mitochondrial DNA depletion syndrome 3 (hepatocerebral type) (OMIM:251880)
- DHCR24: desmosterolosis (OMIM:602398, 5/8); Desmosterolosis (ORPHA:35107, frequent)
- DHCR7: Smith-Lemli-Opitz syndrome (ORPHA:818, occasional); Smith-Lemli-Opitz syndrome (OMIM:270400)
- DHDDS: retinitis pigmentosa 59 (OMIM:613861); Non-specific early-onset epileptic encephalopathy (ORPHA:442835, frequent)
- DHPS: neurodevelopmental disorder with seizures and speech and walking impairment (OMIM:618480, 4/4)
- DHRS3 (dehydrogenase/reductase 3): craniosynostosis-scoliosis syndrome (OMIM:621499, 1/1)
- DHRSX: congenital disorder of glycosylation, type 1DD (OMIM:301133, 3/4)
- DHTKD1: 2-aminoadipic 2-oxoadipic aciduria (ORPHA:79154, occasional)
- DHX30: neurodevelopmental disorder with severe motor impairment and absent language (OMIM:617804, 3/12)
- DHX37: neurodevelopmental disorder with brain anomalies and with or without vertebral or cardiac anomalies (OMIM:618731, 2/5)
- DHX9: intellectual developmental disorder, autosomal dominant 75 (OMIM:620988, 6/14)
- DIAPH1: Progressive microcephaly-seizures-cortical blindness-developmental delay syndrome (ORPHA:477814, very frequent); Moyamoya disease (ORPHA:2573, frequent); progressive microcephaly-seizures-cortical blindness-developmental delay syndrome (OMIM:616632, 9/9)
- DIP2B: intellectual developmental disorder, FRA12A type (OMIM:136630, 1/8)
- DIS3L2 (DIS3 like 3'-5' exoribonuclease 2): Perlman syndrome (ORPHA:2849, occasional)
- DISP1 (dispatched RND transporter family member 1): Semilobar holoprosencephaly (ORPHA:220386, frequent); Microform holoprosencephaly (ORPHA:280200, occasional); Midline interhemispheric variant of holoprosencephaly (ORPHA:93926, frequent); 2 more
- DLD (dihydrolipoamide dehydrogenase): Pyruvate dehydrogenase E3 deficiency (ORPHA:2394, frequent); pyruvate dehydrogenase E3 deficiency (OMIM:246900)
- DLG3: intellectual developmental disorder, X-linked 90 (OMIM:300850, 1/8)
- DLG4: intellectual developmental disorder 62 (OMIM:618793, 1/3)
- DLK1: Kagami-Ogata syndrome due to paternal uniparental disomy of chromosome 14 (ORPHA:96334, occasional)
- DLL1: neurodevelopmental disorder with nonspecific brain abnormalities and with or without seizures (OMIM:618709, 6/14); Semilobar holoprosencephaly (ORPHA:220386, frequent); Microform holoprosencephaly (ORPHA:280200, occasional); 3 more
- DLL4: Adams-Oliver syndrome (ORPHA:974, occasional)
- DMP1: Autosomal recessive hypophosphatemic rickets (ORPHA:289176)
- DMXL2: Early infantile developmental and epileptic encephalopathy (ORPHA:1934, obligate)
- DNAJC19: Dilated cardiomyopathy with ataxia (ORPHA:66634, occasional); 3-methylglutaconic aciduria type 5 (OMIM:610198, 2/18)
- DNAJC5: ceroid lipofuscinosis, neuronal, 4 (Kufs type) (OMIM:162350)
- DNAJC6: Atypical juvenile parkinsonism (ORPHA:391411, frequent); juvenile onset Parkinson disease 19A (OMIM:615528, occasional)
- DNASE1: systemic lupus erythematosus (OMIM:152700); Systemic lupus erythematosus (ORPHA:536, occasional)
- DNASE1L3: Hypocomplementemic urticarial vasculitis (ORPHA:36412, occasional)
- DNM1: Non-specific early-onset epileptic encephalopathy (ORPHA:442835, frequent); developmental and epileptic encephalopathy, 31B (OMIM:620352, 1/1)
- DNM1L: DNM1L-related encephalopathy due to mitochondrial and peroxisomal fission defect (ORPHA:330050, frequent); Autosomal dominant optic atrophy, classic form (ORPHA:98673, very rare)
- DNMT3A: Tatton-Brown-Rahman syndrome (ORPHA:404443, occasional); Tatton-Brown-Rahman overgrowth syndrome (OMIM:615879, 2/13)
- DNMT3B: Facioscapulohumeral dystrophy (ORPHA:269, occasional)
- DOCK6: Adams-Oliver syndrome 2 (OMIM:614219, 1/2); Adams-Oliver syndrome (ORPHA:974, occasional)
- DOLK: DK1-congenital disorder of glycosylation (OMIM:610768, 1/4); DK1-CDG (ORPHA:91131, frequent)
- DPAGT1: DPAGT1-congenital disorder of glycosylation (OMIM:608093); DPAGT1-CDG (ORPHA:86309, frequent)
- DPF2: Coffin-Siris syndrome (ORPHA:1465, frequent)
- DPH1 (diphthamide biosynthesis 1): Craniofacial dysplasia-short stature-ectodermal anomalies-intellectual disability syndrome (ORPHA:459061, occasional)
- DPH2: Craniofacial dysplasia-short stature-ectodermal anomalies-intellectual disability syndrome (ORPHA:459061, occasional)
- DPM1: congenital disorder of glycosylation type 1E (OMIM:608799); DPM1-CDG (ORPHA:79322, very frequent)
- DPM2: congenital muscular dystrophy with intellectual disability and severe epilepsy (OMIM:615042)
- DPYD: dihydropyrimidine dehydrogenase deficiency (OMIM:274270, 10/22); Dihydropyrimidine dehydrogenase deficiency (ORPHA:1675, frequent)
- DPYS: Dihydropyrimidinuria (ORPHA:38874, frequent); dihydropyrimidinuria (OMIM:222748, 6/20)
- DRG1: Tan-Almurshedi syndrome (OMIM:620641, 1/4)
- DST: lethal congenital contracture syndrome 12 (OMIM:621511, 1/3)
- DSTYK: Autosomal recessive spastic paraplegia type 23 (ORPHA:101003, occasional)
- DTYMK: neurodegeneration, childhood-onset, with progressive microcephaly (OMIM:619847, 1/2)
- DUSP6: Kallmann syndrome (ORPHA:478, occasional)
- DUX4: Facioscapulohumeral dystrophy (ORPHA:269, occasional)
- DUX4L1: Facioscapulohumeral dystrophy (ORPHA:269, occasional)
- DVL1: autosomal dominant Robinow syndrome 2 (OMIM:616331, 2/10)
- DYNC1H1: cortical dysplasia, complex, with other brain malformations 13 (OMIM:614563, 7/8)
- DYNC1I2: neurodevelopmental disorder with microcephaly and structural brain anomalies (OMIM:618492, 2/2)
- DYRK1A: Intellectual disability syndrome due to a DYRK1A point mutation (ORPHA:464311, frequent); DYRK1A-related intellectual disability syndrome due to 21q22.13q22.2 microdeletion (ORPHA:268261, frequent); DYRK1A-related intellectual disability syndrome (OMIM:614104, 14/16)
- EARS2: leukoencephalopathy-thalamus and brainstem anomalies-high lactate syndrome (OMIM:614924, 6/12)
- EBF3: hypotonia, ataxia, and delayed development syndrome (OMIM:617330, 2/9); Distal deletion 10q syndrome (ORPHA:96148, occasional)
- EBP (EBP cholestenol delta-isomerase): MEND syndrome (OMIM:300960, 1/1); MEND syndrome (ORPHA:401973, frequent)
- ECM1: lipoid proteinosis (OMIM:247100, 2/10); Lipoid proteinosis (ORPHA:530, occasional)
- EDN3: Congenital central hypoventilation syndrome (ORPHA:661, occasional)
- EED: Cohen-Gibson syndrome (OMIM:617561, 1/1)
- EEF1A2: Non-specific early-onset epileptic encephalopathy (ORPHA:442835, frequent); developmental and epileptic encephalopathy, 33 (OMIM:616409, 1/1)
- EEF2: Spinocerebellar ataxia type 26 (ORPHA:101112)
- EEFSEC: neurodevelopmental disorder with progressive spasticity and brain abnormalities (OMIM:621102, 1/1)
- EFTUD2: Mandibulofacial dysostosis-microcephaly syndrome (ORPHA:79113, occasional); mandibulofacial dysostosis-microcephaly syndrome (OMIM:610536, occasional)
- EGF: renal hypomagnesemia 4 (OMIM:611718, 2/2)
- EHMT1 (euchromatic histone lysine methyltransferase 1): Kleefstra syndrome 1 (OMIM:610253, 18/18); Kleefstra syndrome due to a point mutation (ORPHA:261652, occasional); Kleefstra syndrome due to 9q34 microdeletion (ORPHA:96147, frequent)
- EIF2AK2: leukoencephalopathy, developmental delay, and episodic neurologic regression syndrome (OMIM:618877, 4/9)
- EIF2AK3: Wolcott-Rallison syndrome (ORPHA:1667, occasional)
- EIF2B1: leukoencephalopathy with vanishing white matter 1 (OMIM:603896)
- EIF2B3 (eukaryotic translation initiation factor 2B subunit gamma): leukoencephalopathy with vanishing white matter 3 (OMIM:620313, 1/5)
- EIF2S3: MEHMO syndrome (ORPHA:85282, frequent); MEHMO syndrome (OMIM:300148, 7/12)
- EIF3F (eukaryotic translation initiation factor 3 subunit F): intellectual developmental disorder, autosomal recessive 67 (OMIM:618295, 3/20)
- EIF4A2: neurodevelopmental disorder with hypotonia and speech delay, with or without seizures (OMIM:620455, 3/3)
- ELFN1: Dursun-Ozgul neurodevelopmental syndrome (OMIM:621344, 2/3)
- ELMO2 (engulfment and cell motility 2): Ramon syndrome (ORPHA:3019, very frequent)
- ELOVL4: ichthyosis, spastic quadriplegia, and impaired intellectual development (OMIM:614457)
- ELP1: Familial dysautonomia (ORPHA:1764, occasional)
- EMC1: cerebellar atrophy, visual impairment, and psychomotor retardation; (OMIM:616875, 1/7)
- EMG1 (EMG1 N1-specific pseudouridine methyltransferase): Bowen-Conradi syndrome (ORPHA:1270, occasional)
- EMILIN1: arterial tortuosity-bone fragility syndrome (OMIM:620908, 2/6)
- EML1: band heterotopia of brain (OMIM:600348, 4/5)
- EMX2: Kallmann syndrome (ORPHA:478, occasional)
- ENG: Hereditary hemorrhagic telangiectasia (ORPHA:774, occasional); telangiectasia, hereditary hemorrhagic, type 1 (OMIM:187300); Familial cerebral saccular aneurysm (ORPHA:231160, frequent)
- ENPP1: Autosomal recessive hypophosphatemic rickets (ORPHA:289176); Generalized arterial calcification of infancy (ORPHA:51608, very rare)
- EOGT: Adams-Oliver syndrome (ORPHA:974, occasional)
- EP300: Rubinstein-Taybi syndrome due to EP300 haploinsufficiency (ORPHA:353284, very rare)
- EPCAM: Lynch syndrome (ORPHA:144, frequent)
- EPG5: neurodevelopmental disorder with parkinsonism or other movement abnormalities (OMIM:621506, 5/12); Vici syndrome (ORPHA:1493, frequent); Vici syndrome (OMIM:242840, 13/27)
- EPM2A: Lafora disease (ORPHA:501, very frequent)
- EPRS1: leukodystrophy, hypomyelinating, 15 (OMIM:617951, 1/4)
- ERAP1 (endoplasmic reticulum aminopeptidase 1): Behçet disease (ORPHA:117, occasional)
- ERCC1: COFS syndrome (ORPHA:1466, frequent)
- ERCC2: COFS syndrome (ORPHA:1466, frequent); Xeroderma pigmentosum (ORPHA:910, occasional)
- ERCC3: Xeroderma pigmentosum (ORPHA:910, occasional)
- ERCC4: Cockayne syndrome type 1 (ORPHA:90321, occasional); Xeroderma pigmentosum (ORPHA:910, occasional)
- ERCC5: COFS syndrome (ORPHA:1466, frequent); Xeroderma pigmentosum (ORPHA:910, occasional)
- ERCC6: Cockayne syndrome type 2 (OMIM:133540); COFS syndrome (ORPHA:1466, frequent); Cockayne syndrome type 3 (ORPHA:90324, occasional); 2 more
- ERCC8: Cockayne syndrome type 1 (OMIM:216400, 1/2); Cockayne syndrome type 3 (ORPHA:90324, occasional); Cockayne syndrome type 1 (ORPHA:90321, occasional)
- ERLIN2: spastic paraplegia 18b, autosomal recessive (OMIM:611225, occasional); Autosomal spastic paraplegia type 18 (ORPHA:209951, occasional)
- ERMARD: 6q terminal deletion syndrome (ORPHA:75857, very frequent); periventricular nodular heterotopia 6 (OMIM:615544, 1/1)
- ESAM: neurodevelopmental disorder with intracranial hemorrhage, seizures, and spasticity (OMIM:620371, 4/4)
- ETHE1: Ethylmalonic encephalopathy (ORPHA:51188, frequent); ethylmalonic encephalopathy (OMIM:602473, 4/8)
- ETS1: Systemic lupus erythematosus (ORPHA:536, occasional)
- EXOC2: neurodevelopmental disorder with dysmorphic facies and cerebellar hypoplasia (OMIM:619306, 1/3)
- EXOC8: neurodevelopmental disorder with microcephaly, seizures, and brain atrophy (OMIM:619076, 3/3)
- EXOSC3: pontocerebellar hypoplasia type 1B (OMIM:614678, occasional); Pontocerebellar hypoplasia type 1 (ORPHA:2254, occasional)
- EXOSC8: Pontocerebellar hypoplasia type 1 (ORPHA:2254, occasional)
- EXOSC9: pontocerebellar hypoplasia, type 1D (OMIM:618065, 1/3); Pontocerebellar hypoplasia type 1 (ORPHA:2254, occasional)
- EXT2: Potocki-Shaffer syndrome (ORPHA:52022, frequent); Seizures-scoliosis-macrocephaly syndrome (ORPHA:466926, very frequent); seizures-scoliosis-macrocephaly syndrome (OMIM:616682, 4/4)
- EXTL3: immunoskeletal dysplasia with neurodevelopmental abnormalities (OMIM:617425, 4/6); Skeletal dysplasia-T-cell immunodeficiency-developmental delay syndrome (ORPHA:508533, occasional)
- EZH2 (enhancer of zeste 2 polycomb repressive complex 2 subunit): Weaver syndrome (OMIM:277590)
- F8: Moderate hemophilia A (ORPHA:169805, very rare); X-Linked Thrombophilia due to Factor VIII Defect (OMIM:301071, 1/1)
- FA2H: Autosomal recessive spastic paraplegia type 35 (ORPHA:171629, occasional); hereditary spastic paraplegia 35 (OMIM:612319, 2/9)
- FADD (Fas associated via death domain): FADD-related immunodeficiency (OMIM:613759, 4/4); FADD-related immunodeficiency (ORPHA:306550, obligate)
- FAM111A: osteocraniostenosis (OMIM:602361, 1/5); autosomal dominant Kenny-Caffey syndrome (OMIM:127000)
- FAM149B1: Joubert syndrome 36 (OMIM:618763, 1/4); Orofaciodigital syndrome type 6 (ORPHA:2754, occasional)
- FAM177A1: neurodevelopmental disorder with white matter abnormalities and gait disturbance (OMIM:621152, 2/3)
- FAM50A (family with sequence similarity 50 member A): Armfield syndrome (OMIM:300261)
- FAR1: fatty acyl-CoA reductase 1 deficiency (OMIM:616154, 3/3); Fatty acyl-CoA reductase 1 deficiency (ORPHA:438178, frequent)
- FARS2: Autosomal recessive spastic paraplegia type 77 (ORPHA:466722, frequent); combined oxidative phosphorylation defect type 14 (OMIM:614946, 2/2)
- FARSB: Rajab interstitial lung disease with brain calcifications 1 (OMIM:613658, 1/1)
- FAS: Autoimmune lymphoproliferative syndrome (ORPHA:3261, very rare); Behçet disease (ORPHA:117, occasional)
- FASLG: Autoimmune lymphoproliferative syndrome (ORPHA:3261, very rare)
- FASTKD2: mitochondrial complex IV deficiency, nuclear type 1 (OMIM:220110); combined oxidative phosphorylation deficiency 44 (OMIM:618855, 2/3)
- FAT4: Hennekam syndrome (ORPHA:2136, frequent)
- FBP1: Fructose-1,6-bisphosphatase deficiency (ORPHA:348, occasional); fructose-1,6-bisphosphatase deficiency (OMIM:229700)
- FBXL4: mitochondrial DNA depletion syndrome 13 (OMIM:615471, 9/17)
- FBXO11: intellectual developmental disorder with dysmorphic facies and behavioral abnormalities (OMIM:618089, 6/20)
- FBXO22: Tayoun-Maawali syndrome (OMIM:621184, 6/13)
- FBXO28: Non-specific early-onset epileptic encephalopathy (ORPHA:442835, frequent); developmental and epileptic encephalopathy 100 (OMIM:619777, 1/1)
- FBXW7: developmental delay, hypotonia, and impaired language (OMIM:620012, 8/35)
- FCGR2A: systemic lupus erythematosus (OMIM:152700)
- FCGR2B: systemic lupus erythematosus (OMIM:152700); Systemic lupus erythematosus (ORPHA:536, occasional)
- FCGR3B: Systemic lupus erythematosus (ORPHA:536, occasional)
- FCSK: congenital disorder of glycosylation with defective fucosylation 2 (OMIM:618324, 2/2)
- FDFT1: squalene synthase deficiency (OMIM:618156, 3/3)
- FDXR: Optic atrophy-ataxia-peripheral neuropathy-global developmental delay syndrome (ORPHA:543470, occasional); multiple mitochondrial dysfunctions syndrome 9B (OMIM:620887, 5/13)
- FEZF1: Kallmann syndrome (ORPHA:478, occasional)
- FGF10: Lacrimoauriculodentodigital syndrome (ORPHA:2363, very rare)
- FGF12: Non-specific early-onset epileptic encephalopathy (ORPHA:442835, frequent)
- FGF17: Kallmann syndrome (ORPHA:478, occasional)
- FGF8 (fibroblast growth factor 8): Semilobar holoprosencephaly (ORPHA:220386, frequent); Microform holoprosencephaly (ORPHA:280200, occasional); Midline interhemispheric variant of holoprosencephaly (ORPHA:93926, frequent); 3 more
- FGFR1 (fibroblast growth factor receptor 1): Septo-optic dysplasia spectrum (ORPHA:3157, frequent); Encephalocraniocutaneous lipomatosis (ORPHA:2396, very frequent); encephalocraniocutaneous lipomatosis (OMIM:613001, 1/5); 4 more
- FGFR2: Saethre-Chotzen syndrome (ORPHA:794, occasional); Pfeiffer syndrome type 3 (ORPHA:93260, frequent); Pfeiffer syndrome type 2 (ORPHA:93259, frequent); 2 more
- FGFR3: Thanatophoric dysplasia type 1 (ORPHA:1860, occasional); Saethre-Chotzen syndrome (ORPHA:794, occasional); Thanatophoric dysplasia type 2 (ORPHA:93274, frequent); 3 more
- FGFRL1: Wolf-Hirschhorn syndrome (OMIM:194190, frequent)
- FH: Fumaric aciduria (ORPHA:24, frequent)
- FIG4: Bilateral parasagittal parieto-occipital polymicrogyria (ORPHA:208441, frequent)
- FILIP1: neuromuscular disorder, congenital, with dysmorphic facies (OMIM:620775, 1/5)
- FITM2: Siddiqi syndrome (OMIM:618635, 1/5)
- FKRP (fukutin related protein): Congenital muscular dystrophy with cerebellar involvement (ORPHA:370959, occasional); Muscle-eye-brain disease (ORPHA:588, frequent); muscular dystrophy-dystroglycanopathy (congenital with brain and eye anomalies), type A1 (OMIM:236670, 2/2); 1 more
- FKTN: muscular dystrophy-dystroglycanopathy (congenital with brain and eye anomalies), type A, 4 (OMIM:253800); Congenital muscular dystrophy, Fukuyama type (ORPHA:272, frequent); Muscle-eye-brain disease (ORPHA:588, frequent); 2 more
- FLCN (folliculin): Potocki-Lupski syndrome (OMIM:610883)
- FLI1: Jacobsen syndrome (ORPHA:2308, occasional); Peripheral primitive neuroectodermal tumor (ORPHA:370348, occasional)
- FLNA: heterotopia, periventricular, X-linked dominant (OMIM:300049); intestinal pseudoobstruction, neuronal, chronic idiopathic, X-linked (OMIM:300048, occasional)
- FLRT3: Kallmann syndrome (ORPHA:478, occasional)
- FLVCR1: neurodevelopmental disorder with microcephaly, absent speech, and hypotonia (OMIM:621060, 13/25); Posterior column ataxia-retinitis pigmentosa syndrome (ORPHA:88628, occasional)
